Organism: Saccharomyces cerevisiae
Source: YeastEnrichr library GO Biological Process 2018
Set type: genes annotated to a Gene Ontology biological process

Genes (13):
- GEP4 (phosphatidylglycerophosphatase)
- TAZ1 (lysophosphatidylcholine acyltransferase)
- ICT1 (lysophosphatidic acid acyltransferase ICT1)
- ECM18 (alpha/beta hydrolase family protein)
- CLD1 (carboxylic ester hydrolase)
- CRD1 (cardiolipin synthase)
- UPS1 (Ups1p)
- AFT2 (Aft2p)
- DDL1 (putative carboxylic ester hydrolase)
- PGS1 (CDP-diacylglycerol--glycerol-3-phosphate 3-phosphatidyltransferase)
- TAM41 (putative phosphatidate cytidylyltransferase)
- AFT1 (DNA-binding transcription factor AFT1)
- UPS2 (Ups2p)

Gene set: cardiolipin metabolic process (GO:0032048)
